Organism: Mus musculus
Source: Enrichr library Allen Brain Atlas
Set type: genes expressed above or below the brain average in a brain structure
Resource: http://www.brain-map.org/

Up-regulated or higher (301):
Abraxas2, Adamts2, Agtr2, Aktip, Aldh1a1, Aldh1l1, Amtn, Ankk1, Ankrd17, Ankrd34b, Anxa4, Ap1m2, Armcx6, Asb1, Asb14, Aspscr1, Atp8b1, B3gat3, Barhl1, Batf, Bbs4, Bbs5, Bcl2, C11ORF94, C12ORF65,
C1ORF159, C1ql4, C4ORF19, C9ORF135, Camp, Capza1, Carhsp1, Casp14, Casp9, Ccdc158, Ccdc51, Ccl28, Cd3g, Cd83, Cdc6, Cdv3, Chic2, Chrna4, Chrna5, Chrnb3, Clcn5, Cldn22, Clec5a, Clrn3, Cmtm5,
Copg2, Cox18, Crebl2, Crip3, Crygn, Cstb, Dbx1, Dcp2, Ddc, Ddx47, Dennd1b, Dennd2c, Dgcr2, Dipk1a, Disp1, Dnaaf10, Dock11, Dok7, Drd2, Dtd1, E4f1, Edn3, Eef1e1, Ehf, Eif3f,
Eml2, En1, Ephb1, Ergic2, Esyt1, Exd1, Exosc4, Eya3, Fa2h, Fam81b, Fancm, Fastkd1, Fchsd2, Fen1, Ffar3, Fkbp11, Fndc8, Foxa1, Frmd4b, Frmd8, Fsip2, Fyttd1, Gatm, Gfus, Gjb1,
Gjb3, Glb1, Glra1, Glra4, Gpc5, Gpr37, Grb10, Gsdmd, Gsdme, Gstm1, Gtf2a1l, Gtf3c6, Gucy2c, Hao1, Hcn2, Hcrtr1, Hectd3, Hexd, Hpf1, Iars2, Ifng, Igsf10, Il20ra, Il22ra1, Il27ra,
Insig1, Irx4, Itpkc, Kank4, Kcng4, Kcnj1, Kdm2b, Klf1, Klhl1, Krt4, Lbh, Leo1, Lix1, Llgl1, Lrrc27, Lrrc3b, Lrrc69, Lrsam1, Lsm5, Lss, Lypd6, Lypd6b, Maoa, Mif, Mitd1,
Mmp12, Mmp13, MMP23B, Mobp, Mog, Mrpl18, Mrpl19, Mrpl22, Mthfd1l, Mto1, Mtrr, Myl2, Nanos3, Nap1l4, Napsa, Ndor1, Ndufab1, Nhlh2, Noc3l, Nox3, Npas1, Npnt, Nsmaf, Ntn1, Ntsr1,
Nyx, Oat, Odf4, Or4q3, Osgin2, P2rx5, Pacs2, Pafah1b3, Pals1, Paqr5, Pax7, Pcdhb16, Pde6b, Pdilt, Pgghg, Phospho2, Phox2a, Plcxd3, Plekhg3, Plekhh1, Plin3, Plxna1, Pms1, Ppef1, Ppil3,
Prdx2, Prkg2, Prr18, Psmd5, Ptger2, Ptpru, Tns1, Qdpr, Rab33b, Ralb, Ranbp1, Rap2c, Rbpj, Rd3, Reg3a, Retsat, Rfk, Rida, Rassf4, Rnd1, Rnf111, Rnf13, Rnf220, Rpl12, Rraga,
S100a9, Sc5d, Sec24a, Sgo1, Sh2d1b1, Shkbp1, Slc10a2, Slc10a4, Slc18a2, Slc18a3, Slc23a3, Slc25a15, Slc36a4, Sat2, Slc39a14, Slc40a1, Slc4a9, Slc6a2, Slc6a3, Slc6a4, Slc9d1, Smyd5, Sncg, Spdef, Spem1,
Spsb2, Srprb, Stat2, Stk40, Styxl2, Sun3, Surf2, Sv2c, Teddm1a, Tff3, Tgfbr2, Tgif1, Timcc, Tmem190, Tmem192, Tmem207, Tmem209, Tmem41b, Tmem65, Tmigd1, Tmprss12, Tnfsf14, Tonsl, Tph2, Traf7,
Trim40, Trim7, Tshr, Ttc23l, Ttc9c, Ttf2, Tubb4a, Tubgcp3, Unc5cl, Upf2, Usp39, Usp8, Uts2r, Vav2, Vegfd, Vipr2, Vsx2, Wnt2, Yars1, Yif1b, Yipf2, Zbtb5, Zcrb1, Zdhhc12, Zfp14,
ZNF384

Down-regulated or lower (300):
Aadac, Acadvl, Acap3, Acot8, Acvr1c, Adam20, Adamts15, Adamts20, Adgrg6, Amotl2, Angpt2, Ankdd1b, Ankmy2, Ankrd2, Antxrl, APOBEC3B, Aqp2, Aqp7, Aqr, Arid5a, Arl4a, Armc7, Artn, Bnc1, Atad2,
Axin2, B3galt2, B3gnt2, Bahcc1, Barx1, Bmp2, C11ORF65, C11ORF96, C12ORF60, C16ORF95, C3ar1, C4ORF47, C6ORF15, Ca13, Carm1, Ccdc121, Ccdc122, Ccdc182, Ccdc7a, Ccl2, Ccng1, Cdkn2aip, Cenpe, Cimap1c, Cinp,
Ckap2l, Cldn19, Clec4a2, Clic5, Cnfn, Cnksr1, Cnn2, Cnot8, Col4a3, Coq4, Cox7a1, Cpa3, Cradd, Cryz, Cst5, Ctdsp1, CYP21A2, Dbf4, Dbx2, Degs2, Dpep1, Dsc3, Dscam, Dsg1a, Dytn,
Egfr, Ehd2, Eif2ak1, Elmo3, Hlf, Epsti1, Ercc8, Esm1, Etv4, Fam110d, Fam162b, Fam76b, Fbn2, Fbxo36, Fbxo6, Fbxo8, Fgd2, Fhit, Fkbp10, Fli1, Fmn1, Fmo5, Foxl1, Fras1, Gabrd,
Gja8, Gkn2, Gldc, Glipr2, Gmeb2, Gng10, Gpr146, Gpr15, Gpr151, Gpx6, Grtp1, Gsc, Gsc2, Habp2, Hdc, Hes5, Hivep2, Hk2, Hk3, Hoxb3, Hoxc12, Hoxd13, Hs1bp3, Hscb, Htr5a,
Hyal3, Il17re, Il18, Il2rb, Inhbc, Insrr, Iqcf5, Irf5, Islr, Islr2, Isx, Itgb3bp, Ivns1abp, Kcng3, Kcnip2, Kcnk18, Klk12, Kmo, Kptn, Krt79, Ksr1, L3mbtl3, Lhx2, Loxl2, Loxl4,
Lpar5, Lrrc42, Lum, Ly6g5c, Magt1, Maml3, Mc1r, Mfrp, Mid1ip1, Mkrn1, Mmp28, Mocos, Morn2, Msx1, Mthfs, Mtr, Muc13, Muc15, Myh4, Myl12b, Mylip, Nadk, Necap2, Nhlrc3, Ninj2,
Nkd1, Nmur2, Nr4a3, Nrtn, Nufip1, Or1d2, Or4e2, Or5ar1, Osbpl1a, P3h3, Pcdhga11, Pde6a, Pglyrp3, Plcb2, Plin1, Plk5, Pnp, Polq, Polr1g, Popdc2, Ppp1r3a, Prdx6, Prelid2, Prf1, Prrc1,
Prss12, Psmd8, Ptges3l, Qrich1, Rab3d, Ramp1, Rcc1, Rdh5, Reg3g, Reln, Rest, Retn, Rfc3, Rmnd5b, Rnf169, Rnft1, Rnpc3, Rp1l1, Rspo2, Rtn4rl1, SAA2-SAA4, Scnn1a, Scube3, Sdc4, Sec61a1,
Sec63, SERPINA1, Serpina10, Spic, Serpinb9, Serpinc1, Shbg, Sim1, Slamf9, Slc14a2, Slc16a7, Slc17a3, Slc17a4, Slc22a6, Slc33a2, Slc44a4, Slc5a9, Slc66a1, Slc68a1, Lat2, Slurp1, Smtn, Snta1, Socs6, Spam1,
Spef2, Srms, Srpk3, Stoml3, Sult1b1, Susd5, Syt10, Tbl1x, Tchhl1, Tcp11l2, Tctn2, Ticam1, Ticam2, Tmem129, Tmem221, Tmem229a, Tmem42, Tmem79, Tmem82, Tnrc18, Trib1, Trp73, Trps1, TTC30A, Ttr,
Txndc2, Ubxn2a, Ucma, UGT2B10, UGT2B7, Unc5c, Vamp7, Vash1, Vax1, Vsig10l, Vwa3b, Wdr86, Wipf1, Wnk4, Xkr8, Xrcc1, Zbbx, Zbtb22, Zdhhc6, Zfp182, Zfp580, ZNF446, ZNF565, ZNF7, ZNF778

Gene list: r1 part of basointermediate reticular formation
